# NCI-H520

Organism: Homo sapiens
Source: Harmonizome dataset Sanger Dependency Map Cancer Cell Line Proteomics
Set type: cell line
Association: gene-cell line associations by differential expression of genes across cell lines
Measurement: protein expression by mass spectrometry

Higher abundance (100):
ACAA2 ADAM10 AGPAT2 AKR1A1 AKR1E2 APOL4 BLTP2 CCAR1 CELF1 CHERP CHL1 CNNM4 CRACR2B CTDSPL2 DDX19A DMAP1 DPYSL3 DPYSL4 EIF2B3 ELAVL1 GAK GGH GMEB2 GOLIM4 GOT2
GPT2 HAUS6 HNRNPA0 HNRNPA2B1 HNRNPAB HNRNPH1 HNRNPH3 HNRNPL HNRNPM HNRNPUL2 IFT20 IFT88 IGSF8 ILF3 KITLG KNG1 KNOP1 KRI1 LMNB1 LOC100507393 LSG1 MAD2L2 MARVELD2 MATR3 MBTD1
MESTP4 MLEC MSRB2 NFRKB NUDT4 ORC5 PABPC3 PABPC4 PAK1 PAM16 PCDHB4 PNO1 PPP1R21 PPT1 PRDX1 PREB PRRC2B PTBP1 RBM39 RBP1 RELL1 RIF1 ROCK2 SAFB SAFB2
SCAF4 SERPINI1 SLC7A1 SMS SOD1 SRSF3 TARDBP THOC3 THOC5 TIMM44 TOE1 TRAP1 TSPYL1 TTC4 TUBB2A TUBB2B UCK2 UROD USP21 USP7 VDAC2 VSNL1 XXYLT1 YBX1 ZMPSTE24

Lower abundance (97):
- PET100 (PET100 cytochrome c oxidase chaperone)
- ZNF557 (zinc finger protein 557)
- GSKIP (GSK3B interacting protein)
- ANK2 (ankyrin 2)
- CBX2 (chromobox 2)
- TFIP11 (tuftelin interacting protein 11)
- DPYSL5 (dihydropyrimidinase like 5)
- SLC38A1 (solute carrier family 38 member 1)
- MRPS33 (mitochondrial ribosomal protein S33)
- KIFBP (kinesin family binding protein)
- CPNE8 (copine 8)
- DOCK7 (dedicator of cytokinesis 7)
- LSM14B (LSM family member 14B)
- PPP1R9B (protein phosphatase 1 regulatory subunit 9B)
- MRPS35 (mitochondrial ribosomal protein S35)
- SSBP3 (single stranded DNA binding protein 3)
- RPS6KA4 (ribosomal protein S6 kinase A4)
- LOC100129924
- CYP51A1 (cytochrome P450 family 51 subfamily A member 1)
- ZNF24 (zinc finger protein 24)
- VASP (vasodilator stimulated phosphoprotein)
- MGME1 (mitochondrial genome maintenance exonuclease 1)
- HSP90AB3P (heat shock protein 90 alpha family class B member 3, pseudogene)
- FKBP8 (FKBP prolyl isomerase 8)
- KNTC1 (kinetochore associated 1)
- GOLT1B (golgi transport 1B)
- ZNRF2 (zinc and ring finger 2)
- FNTA (farnesyltransferase, CAAX box, subunit alpha)
- SPRYD4 (SPRY domain containing 4)
- QRICH1 (glutamine rich 1)
- PXN (paxillin)
- LPCAT2 (lysophosphatidylcholine acyltransferase 2)
- DYNLL2 (dynein light chain LC8-type 2)
- PTCD3 (pentatricopeptide repeat domain 3)
- MED10 (mediator complex subunit 10)
- NR1I3 (nuclear receptor subfamily 1 group I member 3)
- VPS41 (VPS41 subunit of HOPS complex)
- NDC1 (NDC1 transmembrane nucleoporin)
- PALLD (palladin, cytoskeletal associated protein)
- ASPM (assembly factor for spindle microtubules)
- TADA2B (transcriptional adaptor 2B)
- HPCAL1 (hippocalcin like 1)
- PPP1R18 (protein phosphatase 1 regulatory subunit 18)
- ATRN (attractin)
- RUSC1 (RUN and SH3 domain containing 1)
- CDH6 (cadherin 6)
- UPF2 (UPF2 regulator of nonsense mediated mRNA decay)
- CDC23 (cell division cycle 23)
- PLPP6 (phospholipid phosphatase 6)
- ARFGAP3 (ARF GTPase activating protein 3)
- SEC23A (SEC23 homolog A, COPII component)
- MRPS11 (mitochondrial ribosomal protein S11)
- LARP7 (La ribonucleoprotein 7, transcriptional regulator)
- SETD3 (SET domain containing 3, actin N3(tau)-histidine methyltransferase)
- SCAF1 (SR-related CTD associated factor 1)
- DNAH9 (dynein axonemal heavy chain 9)
- C9orf78 (chromosome 9 open reading frame 78)
- DCAF8 (DDB1 and CUL4 associated factor 8)
- INTS3 (integrator complex subunit 3)
- RPP30 (ribonuclease P/MRP subunit p30)
- MRPS24 (mitochondrial ribosomal protein S24)
- CHMP7 (charged multivesicular body protein 7)
- DHX30 (DExH-box helicase 30)
- RPL37A (ribosomal protein L37a)
- EXOC1 (exocyst complex component 1)
- TM9SF1 (transmembrane 9 superfamily member 1)
- CAND1 (cullin associated and neddylation dissociated 1)
- C18orf63 (chromosome 18 open reading frame 63)
- XRN2 (5'-3' exoribonuclease 2)
- GPX1 (glutathione peroxidase 1)
- GID8 (GID complex subunit 8 homolog)
- NEGR1-IT1 (NEGR1 intronic transcript 1)
- VPS16 (VPS16 core subunit of CORVET and HOPS complexes)
- AFG2B (AAA ATPase AFG2B)
- RYBP (RING1 and YY1 binding protein)
- CLCC1 (chloride channel CLIC like 1)
- PNKD (PNKD metallo-beta-lactamase domain containing)
- S100A11 (S100 calcium binding protein A11)
- NCOR1 (nuclear receptor corepressor 1)
- TMEM230 (transmembrane protein 230)
- ROMO1 (reactive oxygen species modulator 1)
- NAALAD2 (N-acetylated alpha-linked acidic dipeptidase 2)
- PIK3R2 (phosphoinositide-3-kinase regulatory subunit 2)
- PLIN2 (perilipin 2)
- NOP53 (NOP53 ribosome biogenesis factor)
- GPR132 (G protein-coupled receptor 132)
- LHPP (phospholysine phosphohistidine inorganic pyrophosphate phosphatase)
- RPL26 (ribosomal protein L26)
- VPS37B (VPS37B subunit of ESCRT-I)
- PIP4K2A (phosphatidylinositol-5-phosphate 4-kinase type 2 alpha)
- MCAT (malonyl-CoA-acyl carrier protein transacylase)
- ATP13A1 (ATPase 13A1)
- AASS (aminoadipate-semialdehyde synthase)
- TMF1 (TATA element modulatory factor 1)
- UBE2H (ubiquitin conjugating enzyme E2 H)
- DAXX (death domain associated protein)
- CCDC25 (coiled-coil domain containing 25)

Link: https://cellmodelpassports.sanger.ac.uk/passports/SIDM01130
